Organism: Homo sapiens
Source: miEAA, miRPathDB Reactome mature

microRNAs (19):
hsa-miR-30a-3p, hsa-miR-34a-3p, hsa-miR-429, hsa-miR-675-5p, hsa-miR-140-5p, hsa-miR-451a, hsa-miR-1203, hsa-miR-92a-1-5p, hsa-miR-2681-5p, hsa-miR-30c-5p, hsa-miR-92a-3p, hsa-miR-6716-5p, hsa-miR-145-5p, hsa-miR-449a, hsa-miR-615-3p, hsa-miR-130a-3p, hsa-miR-935, hsa-miR-410-3p, hsa-miR-200c-3p

microRNA set: Signaling by NOTCH1
